# abnormal platelet physiology

Organism: Mus musculus (genes given as human orthologs)
Source: Harmonizome dataset MPO Gene-Phenotype Associations
Set type: phenotype
Association: gene-phenotype associations from phenotyping studies of knockout mice
Measurement: association by various assays depending on phenotype

Genes (95):
ABCA1, ABCG5, ACHE, ADAM17, ADAMTS13, ADORA2A, ALOX12, ANO6, ANXA7, AP3B1, AP3D1, BAK1, BCL2L1, BLOC1S4, BLOC1S5, BLOC1S6, CAPN1, CD40, CD40LG, CD47, CD59, CLEC1B, CLIC1, DTNBP1, ENTPD1,
F2, F2RL2, FADS2, FCER1G, FERMT3, FGA, FGG, GAS6, GDF15, GNAQ, GNAZ, GP6, GPX1, GPX3, GSN, GUCY1A1, GUCY1B1, HPS1, HPS3, HPS4, INPP5D, ITGA2, ITGA2B, ITGB1, ITGB3,
LAT, LCP2, MERTK, MPIG6B, NBEAL2, NOS2, NT5E, ORAI1, P2RY1, P2RY12, PDLIM1, PIK3CB, PIK3CD, PIK3CG, PLCG2, PLD1, PLEK, PRKCQ, PTGIR, PTGS1, PTGS2, PTPN9, RAB27A, RAB27B, RANBP10,
RAP1B, RASGRP2, SEPTIN5, SERPIND1, SLPI, ST3GAL4, STIM1, SULT1E1, SVIL, TBXA2R, TBXAS1, TEC, TREML1, TUBB1, VAMP3, VAMP8, VASP, VPS33A, VTN, VWF

Link: http://www.informatics.jax.org/searches/Phat.cgi?id=MP:0005464
